Relations of Homo sapiens NFATC4 in curated interaction databases, through Pathway Commons

NFATC4 interacts with ANKRD28 (IntAct/BioGRID) [PMID 24255178]; APEX1 (BioGRID) [PMID 28986522]; ARMC5 (BioGRID) [PMID 35687106]; BCL7A (IntAct/BioGRID) [PMID 35140242]; CCNG1 (IntAct/BioGRID) [PMID 21988832]; CDK1 (BioGRID) [PMID 36736316]; CEBPA (BioGRID) [PMID 20385772]; CIC (BioGRID) [PMID 29844126]; CREBBP (BioGRID/HPRD) [PMID 11514544]; DBN1 (IntAct/BioGRID) [PMID 35140242]; GATA4 (HPRD) [PMID 9568714]; GFAP (BioGRID) [PMID 33961781]; GPR22 (IntAct/BioGRID) [PMID 21988832]; GRPEL1 (IntAct/BioGRID) [PMID 35140242]; GTPBP4 (IntAct/BioGRID) [PMID 35140242]; HNRNPA1L2 (BioGRID) [PMID 33961781]; HSPE1 (IntAct/BioGRID) [PMID 35140242]; JUN (IntAct/BioGRID) [PMID 25609649]; JUP (IntAct/BioGRID) [PMID 21988832]; LPIN1 (BioGRID) [PMID 20385772]; MAPK14 (IntAct/BioGRID/HPRD) [PMID 11997522, 25241761]; MAPK8 (BioGRID) [PMID 17875713]; MAPK9 (BioGRID) [PMID 17875713]; MRPS12 (IntAct/BioGRID) [PMID 35140242]; NLGN3 (IntAct/BioGRID) [PMID 25464930].
NFATC4 interacts with NOP16 (IntAct/BioGRID) [PMID 35140242]; NR1I2 (IntAct/BioGRID) [PMID 21988832]; PASK (IntAct) [PMID 21418524]; POLDIP3 (IntAct/BioGRID) [PMID 35140242]; PPP3CA (IntAct/BioGRID) [PMID 26186194, 28514442, 33961781]; PPP3CC (IntAct/BioGRID) [PMID 26186194, 28514442, 33961781]; PWP1 (IntAct/BioGRID) [PMID 35140242]; RYBP (IntAct) [PMID 34316702]; SEC16A (IntAct/BioGRID) [PMID 35140242]; SERPINA12 (BioGRID) [PMID 33961781]; TFAM (IntAct/BioGRID) [PMID 35140242]; UBC (IntAct) [PMID 19026640]; YWHAQ (IntAct/HPRD) [PMID 10611249]; YWHAZ (BioGRID/HPRD) [PMID 10611249]; ZYG11B (BioGRID) [PMID 33961781].